Mph, Muscle
Mus musculus, singleCellBase

Papers: Degenerative and regenerative pathways underlying Duchenne muscular dystrophy revealed by single-nucleus RNA sequencing
Tissue: Muscle

Markers, PMID 33148801 (1):
- Adgre1 (adhesion G protein-coupled receptor E1)
